GO term: proton transmembrane transporter activity
Species: Candidozyma auris
Database: Gene Ontology annotations
Description: Enables the transfer of a proton from one side of a membrane to the other.
Identifier: GO:0015078
Synonyms: hydrogen ion transmembrane transporter activity; proton transporter activity
Parent terms: is a monoatomic cation transmembrane transporter activity
Child terms with annotated genes: cytochrome-c oxidase activity (8); quinol-cytochrome-c reductase activity (2); NADH dehydrogenase (ubiquinone) activity (11); proton channel activity (7); solute:proton symporter activity (2); proton-transporting ATPase activity, rotational mechanism (18); metal cation:proton antiporter activity (3)
Aspect: molecular function
Evidence codes: IEA electronic annotation

Genes annotated directly: enables, IEA (19):
- B9J08_001784
- B9J08_003138
- B9J08_003146
- B9J08_003747
- B9J08_004266
- B9J08_004933
- B9J08_005285
- B9J08_005509
- CJI97_001244
- CJI97_002339
- CJI97_002445
- CJI97_003210
- CJI97_003218
- CJI97_003821
- CJI97_004329
- CJI97_005017
- CJI97_005303
- CJI97_005369
- CJI97_005591

Further genes annotated to more specific terms (43):
- CJI97_004806
- CJI97_001458
- CJI97_004859
- CJI97_004699
- CJI97_003076
- CJI97_003375
- CJI97_002073
- CJI97_004336
- CJI97_000148
- B9J08_000867
- CJI97_005587
- CJI97_000263
- CJI97_003591
- CJI97_000027
- CJI97_000885
- CJI97_002692
- B9J08_001150
- B9J08_001005
- CJI97_003582
- CJI97_002072
- B9J08_002759
- B9J08_001677
- B9J08_003664
- B9J08_002699
- CJI97_005432
- B9J08_004753
- CJI97_003739
- CJI97_002554
- CJI97_002820
- CJI97_001518
- B9J08_002974
- CJI97_001356
- CJI97_004018
- B9J08_001360
- CJI97_002751
- B9J08_004448
- CJI97_000145
- B9J08_001351
- B9J08_003300
- B9J08_003122
- CJI97_003198
- CJI97_000339
- CJI97_001025
